microRNA set: positive regulation of lung ciliated cell differentiation (GO:1901248)
Species: Homo sapiens
Database: miEAA, GO Annotations indirect mature

microRNAs (14):
- hsa-miR-1180-5p
- hsa-miR-4429
- hsa-miR-320c
- hsa-miR-320d
- hsa-miR-548at-5p
- hsa-miR-320a-3p
- hsa-miR-320b
- hsa-miR-205-5p
- hsa-miR-34a-5p
- hsa-miR-3613-3p
- hsa-miR-7114-3p
- hsa-miR-4750-3p
- hsa-miR-193a-5p
- hsa-miR-4668-5p
